Sexual Infantilism
Rattus norvegicus, Rat Genome Database disease ontology annotations

The permanent lack of SEXUAL DEVELOPMENT in an individual. This defect is usually observed at an age after expected PUBERTY.

Identifier: DOID:9001604
Synonyms: Genital Infantilism
Parent terms: is a gonadal dysgenesis; is a hypogonadism
Evidence codes: ISO sequence orthology

Genes annotated directly (1):
- Cyp19a1 (cytochrome P450, family 19, subfamily a, polypeptide 1): ISO from CTD PMID:8265607
